Organism: Gallus gallus
Source: Gene Ontology annotations
Aspect: biological process
Evidence codes: IBA biological aspect of ancestor; IEA electronic annotation

Genes annotated directly (1):
- AOC1 (amine oxidase, copper containing 1): involved in, IBA; IEA

Further genes annotated to more specific terms (4):
PAOX, AZIN1, SAT1, ODC

GO term: putrescine metabolic process
The chemical reactions and pathways involving putrescine, 1,4-diaminobutane; putrescine can be formed by decarboxylation of ornithine and is the metabolic precursor of spermidine and spermine.
Identifier: GO:0009445
Synonyms: putrescine metabolism
Parent terms: is a polyamine metabolic process
Child terms with annotated genes: putrescine biosynthetic process (3); putrescine catabolic process (2)
